# Ductal progenitor cell, Liver

Organism: Homo sapiens
Source: CellMarker 2.0
Tissue: Liver
Condition: normal

Marker genes (1):
- SOX9 (SRY-box transcription factor 9): experiment (PMID 30670575)

Papers: Dysregulated activation of fetal liver programme in acute liver failure. Gut 2019 (PMID 30670575)
